Gene list: SUDDEN INFANT DEATH SYNDR
Species: Homo sapiens
Database: Enrichr library ClinVar 2025
Set type: genes associated with a disease
Resource: https://www.ncbi.nlm.nih.gov/clinvar/

Genes (14):
KCNQ1, SCN5A, KCNH2, CAV3, PLN, SCN8A, TTR, KCNJ8, MYBPC3, FLNC, DEPDC5, SCN4A, TNNI3, PDHA1
